# protein-containing complex destabilizing activity

Organism: Danio rerio
Source: Gene Ontology annotations
Aspect: molecular function
Evidence codes: IBA biological aspect of ancestor; IEA electronic annotation

A molecular function that involves direct binding to one of the subunits of a protein-containing complex and promoting the dissociation of one or many subunits. This often happens by changing the conformation of the protein being bound, which decreases its affinity for the rest of the complex.

Genes annotated directly (3):
- notum2 (notum pectinacetylesterase 2): enables, IBA
- notum1a (notum, palmitoleoyl-protein carboxylesterase a): enables, IBA
- pcsk1nl (proprotein convertase subtilisin/kexin type 1 inhibitor, like): enables, IEA

Further genes annotated to more specific terms (6):
- spast (spastin)
- katnal1 (katanin p60 subunit A like 1)
- fignl2 (fidgetin like 2)
- katna1 (katanin catalytic subunit A1)
- katnal2 (katanin p60 subunit A like 2)
- fign (fidgetin)

Identifier: GO:0140776
Parent terms: is a molecular_function
Child terms with annotated genes: microtubule destabilizing activity (6)
